Organism: Homo sapiens
Source: ChEA3 tissue library, upper GI
Content: genes co-expressed with the factor in samples of this tissue

Co-expressed genes (300):
PSMC1P1, GSR, ZNF664, FOXE1, AEN, PRR14L, ARHGEF18, MAFK, TRAPPC9, F8A3, NOL6, MB21D2, ABTB2, EIF3B, EIF4A1, LEMD2, NPEPL1, TBC1D2, LRRC59, OGFR, EIF4G1, MAPKAPK2, RAPGEF1, PKP2, UBE3C,
ANKRD52, CELSR2, PTPRF, PXN, NIPAL4, WNT7A, SPR, MYH9, RP11-762I7.5, ILRUN, ADGRG1, DLST, PLXNA1, UBE2D3P1, ITGB4, ARHGDIA, NACC1, FURIN, TIMM8BP2, SMAD3, SCRN1, IRAK1, EIF4G2, KLF16, TCN2,
PSMD2, SACK1H, RPSAP29, INAVA, PFKFB2, FLII, IDH3A, EPAS1, SNX12, ZNF8-ERVK3-1, SH3BP4, SF3A3, TTLL12, SCRIB, SMG5, DDX54, DNAJC5, ARF3, ITGA3, AGRN, TMEM250, SHMT1, NAA50, ADORA2B, ANXA2,
B4GALT2, RPS6KA4, F11R, KRT80, PACSIN2, SRXN1, RP11-436J20.1, VCP, MARS1, ATP1A1, MYO5B, AP1G1, EWSR1, SLC7A1, PFKP, HNRNPA3P3, DEPDC7, KRT7, SH3GL1, SRC, RP11-124L9.6, CAPN1, ZNF513, ATP2A2, SLC35C1,
MRPS15, RPL37P15, ELF4, FERMT1, MYO1E, DAG1, AP2B1, SPINT1, ST14, RP11-500M8.7, ACTR3, KCTD5, CLDN23, CANT1, ZC3H7B, TINAGL1, SUCLA2P1, EIF4H, YWHAG, XPO5, CERS1, P4HB, TRRAP, RP13-15M17.1, NOP9,
CLDN7, MYOM2, BEND3, RP1-152L7.8, TPM3, CHRM4, LRP10, NPM1P18, TLCD3A, LMTK2, FLNB, DIAPH1, IFRD2, CDCP1, KRT18, TGFA, SENP3, CCDC71, LRPPRC, ULBP3, BLTP2, ALDOA, PLEC, AP1B1, CNOT7P2,
RP11-373E16.1, CDH3, IRX4, LAMP1, PIP4K2C, GCN1, GPC1, PPAN, CAPN2, SERINC3, KRT87P, FASN, G6PD, EMBP1, MTCYBP4, PKM, MYBBP1A, AC002985.3, POLA1, FAAH2, LAPTM4B, FKBP8, RP11-343C2.11, KLRG2, RP11-458F8.3,
MISP, RP5-1022E24.6, XPO6, SCRT2, CKLF-CMTM1, TP53TG5, SLC25A44, POLR2A, ENTPD7, RNF10, RAI1, RPL4, PRAG1, VDR, HDAC4, MMP14, DDX21, KRT18P65, MYOF, AZIN1, KRT18P42, SEC61A1, NAT10, EPHA2, TAX1BP3,
DHCR24, KRT8P42, KRT8, NPLOC4, NECTIN1, EXOSC4, STIP1P3, NDST1, NPY4R2, KIF1C, CLUH, JAG1, KLHL21, TRIP12, PLS3, PCNPP1, BNC1, MFN2, KRT8P13, HMGA1, NHSL3, LIMK2, ACTN4, PLEKHB2, ANKRD18DP,
COL17A1, TIGD3, HOXC11, SPTBN2, UGT1A3, CAP1, GRIN2B, DDR1, APH1A, TAOK2, SSH3, TNFRSF10B, PCDH1, ITPRID2, GAS2L1, SREBF1, CNOT1, EEF2, MIB2, ME1, LGALS3BP, PPTC7, CTD-2161E19.1, PCNX3, MICALL1,
TSSK5P, AHCY, RP11-108K14.8, PHLDA3, ZBTB7B, SLC1A5, PRPS1P2, RP11-516A11.1, RP11-134E15.2, PAK6, EIF5A, SLC20A2, TSSK6, RAB11FIP5, ASAP2, CYP2S1, HNRNPAB, KHNYN, CTSZ, GPR39, RP11-262H14.5, YTHDF1, RP11-603B24.2, IL22RA1, SLC35F6,
BNIP1, NUP188, POTEKP, TNS4, ZNF239, SEC16A, GAPDHP38, JUP, ITGB6, RP4-730K3.3, MFSD2A, TRIM14, KRT8P48, ACTG1P1, HTATIP2, RPL4P4, GPR107, ITGA6, DAB2IP, SH2D5, BNIP3P11, ACTBP1, MTSS2, MSN, PITRM1

Transcription factor: GATAD2A (GATA zinc finger domain containing 2A)
